plasma cell leukemia
Rattus norvegicus, Rat Genome Database disease ontology annotations

A plasma cell neoplasm that is characterized by the presence of a circulating clonal plasma cell count that exceeds 2x10^9/L or is 20% of the leukocyte differential count.

Identifier: DOID:9513
Synonyms: plasma cell leukaemia; plasma cell leukemias; plasmacytic leukaemia; plasmacytic leukemia; plasmacytic leukemias
Parent terms: is a multiple myeloma
Evidence codes: ISO sequence orthology

Genes annotated directly (2):
- Cd40 (CD40 molecule): ISO PMID:20616215
- Tert (telomerase reverse transcriptase): ISO PMID:11237381
